Disease: leukoencephalopathy with vanishing white matter 5
Species: Danio rerio
Database: Alliance of Genome Resources disease annotations
Description: A leukoencephalopathy with vanishing white matter that has material basis in homozygous or compound heterozygous mutation in the EIF2B5 gene on chromosome 3q27.
Identifier: DOID:0070367
Synonyms: CLE; Cree leukoencephalopathy; VWM5
Parent terms: is a leukoencephalopathy with vanishing white matter
Evidence codes: IEA electronic annotation

Associated genes (1):
- eif2b5 (eukaryotic translation initiation factor 2B subunit epsilon): implicated via orthology, IEA based on EIF2B5 (Hsa)
